KURAMOCHI
Homo sapiens, Enrichr library DepMap CRISPR GeneDependency CellLines 2023

Set type: genes whose CRISPR knockout reduces the fitness of a cancer cell line
Resource: https://depmap.org/

Genes (294):
ABHD15, AHCYL1, ALG10B, APC, ARID2, ARID4B, ARL4D, ASH1L, ASH2L, ATP23, ATP5MG, ATP5PF, ATXN10, BAP1, BET1, BIRC2, BMAL2, BNIP2, BRD7, BRPF1, C10orf95, C18ORF21, C1QBP, C9orf78, CASC3,
CCDC12, CCNE1, CEP131, CEPT1, CFDP1, CHD8, CHRNG, CITED2, CITED4, CKS2, CNIH4, COA5, COG4, CRK, CROCC, CTAGE9, CTDNEP1, CTNNB1, CWC25, CXADR, CXXC1, DACH1, DDA1, DDI2, DDX17,
DDX28, DNAI7, DNAJC19, DPY30, DUXA, E2F3, EEF1A1, EEF1AKMT3, EIF1AY, EIF5AL1, EIF5B, ELOF1, EMX2, ENDOG, EPOP, ERAL1, ERCC6L, EXOC8, FAAP20, FAM229A, FAR2, FERMT2, FGFR1OP2, FIG4, FKBP1A,
FOXO3B, GGT1, GJA3, GLRX3, GMNN, GOLGA6D, GOLGA8N, GON4L, GRAP, H1-1, H1-2, H1-4, H2AC25, H2AC7, H2AC8, H2BC3, H3-3B, H3-4, H3C1, H3C11, H4C1, H4C2, H4C5, HAP1, HAPLN2,
HECTD1, HK2, HNRNPA1, HOXC9, HOXD13, HUS1, IDH3A, ILK, IMMT, INTS4, IRF2BP2, ITGAV, ITGB5, KCTD10, KIF18B, KLF16, KLF5, KLHL11, KMT2A, KMT2D, KRAS, KRT8, KRTAP21-1, KRTAP9-6, LACTB,
LAGE3, LCE1F, LCE2C, LENG8, MAEA, MAN1A2, MECOM, MED10, MED19, MED7, MEN1, MGAT1, MICOS10, MIMS1, MRPL58, MRPS35, MSL1, MT1HL1, MT1X, MT2A, NAA30, NAA35, NCKAP1, NDE1, NDUFA13,
NDUFA6, NDUFB1, NDUFV1, NFYA, NGLY1, NISCH, NPB, NPM1, NSRP1, NUDT16L1, NUP58, NXT1, OR1E2, OR4C46, PARD3, PARD6B, PAX8, PCNX3, PDCL, PDE12, PDS5B, PHF23, PI4KB, PIK3CB, PKN2,
PLAA, PNISR, POGZ, POLR2M, POLR3D, PQBP1, PRDM10, PRPF39, PRRC2A, PSMG1, PTK2, PUM1, PXN, RABL2A, RANBP9, RBM10, RELA, REXO2, RGPD4, RHOA, RHPN1, RIF1, RMI2, RNASEK, RNF168,
RNF40, RPL13A, RPL15, RPL21, RPL23A, RPL35A, RPL36A, RPL6, RPL7L1, RPS10, RPS2, RPSA, RRN3, RRP36, SAP130, SCYL1, SETD1B, SHLD2, SINHCAF, SIX1, SLC25A28, SLC39A10, SLMAP, SLTM, SMARCA4,
SMG1, SNRNP48, SNRPD3, SOCS3, SOX17, SPAG5, SPRR1A, SPRR1B, SPTSSA, SRRM2, STARD7, STRIP1, SUMO2, TADA2A, TAF1D, TDG, TFAP2A, TFG, THAP5, TIGD1, TIMM8A, TMEM41B, TOR2A, TRAPPC13, TRAPPC2L,
TRIR, TSC22D2, TSGA10IP, TSPYL5, UBA5, UBA6, UBAP2L, UBB, UBC, UBE2H, UBE2Q1, UBE2S, UBR5, UFC1, UFL1, UNC50, USE1, USP14, USP18, UTP14A, VPS16, VPS29, VPS4A, VPS52, VPS53,
VPS54, WAPL, WDR26, WDR36, WDR70, WDR73, WNT1, XAGE3, XPR1, YAP1, YEATS2, YWHAZ, ZDHHC11, ZFC3H1, ZFP36L2, ZNF217, ZNF236, ZNF468, ZNF91
